Organism: Rattus norvegicus
Source: Rat Genome Database disease ontology annotations
Evidence codes: ISO sequence orthology

Genes annotated directly (1):
- Cog1 (component of oligomeric golgi complex 1): ISO from CTD; ISO from OMIM; ISO from ClinVar PMID:19008299

Disease: congenital disorder of glycosylation type IIg
A congenital disorder of glycosylation type II that has material basis in a mutation of the COG1 gene on chromosome 17q25.1.
Identifier: DOID:0070259
Synonyms: carbohydrate deficient glycoprotein syndrome type IIg; CDG2G; CDGII/COG1 cerebrocostomandibular-like syndrome; CDG IIG; CDGIIG; COG1 CONGENITAL DISORDER OF GLYCOSYLATION
Parent terms: is a congenital disorder of glycosylation type II; is a autosomal recessive disease
